Organism: Mus musculus
Source: Alliance of Genome Resources disease annotations
Evidence codes: IEA electronic annotation

Associated genes (1):
- Map3k7 (mitogen-activated protein kinase kinase kinase 7): implicated via orthology, IEA based on MAP3K7 (Hsa)

Disease: mitral valve insufficiency
Backflow of blood from the LEFT VENTRICLE into the LEFT ATRIUM due to imperfect closure of the MITRAL VALVE. This can lead to mitral valve regurgitation.
Identifier: DOID:11502
Synonyms: congenital insufficiency of mitral valve; congenital mitral insufficiency; congenital mitral malformation; congenital mitral regurgitation; mitral incompetence; mitral insufficiency
Parent terms: is a mitral valve disease
